microRNA set: GO0005007 fibroblast growth factor activated receptor activity
Species: Mus musculus
Database: miEAA, miRWalk GO mature

microRNAs (2):
mmu-miR-24-3p mmu-miR-758-3p
